Organism: Homo sapiens
Source: Probes & Drugs

Targets (16):
- GABRA1 (gamma-aminobutyric acid type A receptor subunit alpha1): biochemical pActivity 4.4
- GABRA2 (gamma-aminobutyric acid type A receptor subunit alpha2): biochemical pActivity 4.4
- GABRA3 (gamma-aminobutyric acid type A receptor subunit alpha3): biochemical pActivity 4.4
- GABRA4 (gamma-aminobutyric acid type A receptor subunit alpha4): biochemical pActivity 4.4
- GABRA5 (gamma-aminobutyric acid type A receptor subunit alpha5): biochemical pActivity 4.4
- GABRA6 (gamma-aminobutyric acid type A receptor subunit alpha6): biochemical pActivity 4.4
- GABRB1 (gamma-aminobutyric acid type A receptor subunit beta1): biochemical pActivity 4.4
- GABRB2 (gamma-aminobutyric acid type A receptor subunit beta2): biochemical pActivity 4.4
- GABRB3 (gamma-aminobutyric acid type A receptor subunit beta3): biochemical pActivity 4.4
- GABRD (gamma-aminobutyric acid type A receptor subunit delta): biochemical pActivity 4.4
- GABRE (gamma-aminobutyric acid type A receptor subunit epsilon): biochemical pActivity 4.4
- GABRG1 (gamma-aminobutyric acid type A receptor subunit gamma1): biochemical pActivity 4.4
- GABRG2 (gamma-aminobutyric acid type A receptor subunit gamma2): biochemical pActivity 4.4
- GABRG3 (gamma-aminobutyric acid type A receptor subunit gamma3): biochemical pActivity 4.4
- GABRP (gamma-aminobutyric acid type A receptor subunit pi): biochemical pActivity 4.4
- GABRQ (gamma-aminobutyric acid type A receptor subunit theta): biochemical pActivity 4.4

Compound: PROGABIDE
